Organism: Homo sapiens
Source: PanglaoDB
Organ: Skin
Germ layer: Mesoderm

Canonical markers (16):
PRKCB, FCGR2A, CD207, EHF, AHR, CD1A, PTPRC, CD80, TLR4, GPNMB, TLR2, CLDN1, TLR9, ACHE, CCR6, EPCAM

Other markers (13):
- HLA-DQB1 (major histocompatibility complex, class II, DQ beta 1)
- HLA-DRB6 (major histocompatibility complex, class II, DR beta 6 (pseudogene))
- HLA-DRB9 (major histocompatibility complex, class II, DR beta 9 (pseudogene))
- HLA-DQA1 (major histocompatibility complex, class II, DQ alpha 1)
- HLA-DMB (major histocompatibility complex, class II, DM beta)
- HLA-DQB3 (major histocompatibility complex, class II, DQ beta 3)
- HLA-DQB2 (major histocompatibility complex, class II, DQ beta 2)
- HLA-DMA (major histocompatibility complex, class II, DM alpha)
- HLA-DQA2 (major histocompatibility complex, class II, DQ alpha 2)
- HLA-DRB5 (major histocompatibility complex, class II, DR beta 5)
- HLA-DRA (major histocompatibility complex, class II, DR alpha)
- FCGR1A (Fc gamma receptor Ia)
- HLA-DRB1 (major histocompatibility complex, class II, DR beta 1)

Cell type: Langerhans cells
